Organism: Homo sapiens
Source: GenCC gene-disease validity submissions

Genes (4):
- MEI1 (meiotic double-stranded break formation protein 1): supportive (autosomal recessive, Orphanet) PMID:30388401
- KHDC3L (KH domain containing 3 like, subcortical maternal complex member): supportive (autosomal recessive, Orphanet) PMID:21885028 PMID:24533231
- NLRP7 (NLR family pyrin domain containing 7): supportive (autosomal recessive, Orphanet) PMID:19246479 PMID:24533231
- TOP6BL (TOP6B like initiator of meiotic double strand breaks): supportive (autosomal recessive, Orphanet) PMID:30388401

Disease: complete hydatidiform mole
Identifier: MONDO:0016785
